Set: GOBP_POSITIVE_REGULATION_OF_ICOSANOID_SECRETION
Species: Mus musculus
Database: MSigDB 2026.2.Mm, GO biological process
Description: positive regulation of icosanoid secretion
Exact source: GO:0032305

Members (22):
Avpr1b, Cyp4f15, Edn1, Hrh3, Il1a, Il1b, Map2k6, Mapk9, Mif, Ntsr1, Oxt, P2rx7, P2ry2, Pla2g10, Pla2g3, Pla2g4a, Pla2g6, Pla2r1, Ptges, Sstr4, Tnfrsf11a, Tnfsf11
